# regulation of B cell differentiation (GO:0045577)

Organism: Mus musculus
Source: miEAA, GO Annotations indirect mature

microRNAs (26):
- mmu-miR-23b-3p
- mmu-miR-384-3p
- mmu-miR-1199-5p
- mmu-miR-17-5p
- mmu-miR-30e-5p
- mmu-miR-1195
- mmu-miR-9-5p
- mmu-miR-546
- mmu-miR-338-3p
- mmu-miR-5107-5p
- mmu-miR-150-5p
- mmu-miR-362-3p
- mmu-miR-3089-5p
- mmu-miR-466i-3p
- mmu-miR-345-3p
- mmu-miR-3473c
- mmu-miR-203-3p
- mmu-miR-669d-5p
- mmu-miR-466m-3p
- mmu-miR-24-3p
- mmu-miR-329-3p
- mmu-miR-23a-3p
- mmu-miR-466f-3p
- mmu-miR-758-3p
- mmu-miR-466o-3p
- mmu-miR-3106-5p
